Compound: quizartinib
Species: Homo sapiens
Database: DrugCentral

Targets (38):
- ABL1 (ABL proto-oncogene 1, non-receptor tyrosine kinase): pKd 6.5; kinase
- CSF1R (colony stimulating factor 1 receptor): pKd 8.8; kinase
- DDR1 (discoidin domain receptor tyrosine kinase 1): pKd 7.09; kinase
- DDR2 (discoidin domain receptor tyrosine kinase 2): pKd 6.16; kinase
- EPHA3 (EPH receptor A3): pKd 5.19; kinase
- EPHA6 (EPH receptor A6): pKd 5.04; kinase
- EPHA7 (EPH receptor A7): pKd 5.43; kinase
- EPHB6 (EPH receptor B6): pKd 5.92; kinase
- FLT1 (fms related receptor tyrosine kinase 1): pKd 7.39; kinase
- FLT3 (fms related receptor tyrosine kinase 3): inhibitor; mechanism of action; pKd 8.796; kinase
- FLT4 (fms related receptor tyrosine kinase 4): pKd 7.39; kinase
- FRK (fyn related Src family tyrosine kinase): pKd 5.75; kinase
- HIPK4 (homeodomain interacting protein kinase 4): pKd 6.5; kinase
- KDR (kinase insert domain receptor): pKd 7.06; kinase
- KIT (KIT proto-oncogene, receptor tyrosine kinase): pKd 8.8; kinase
- LCK (LCK proto-oncogene, Src family tyrosine kinase): pKd 5.6; kinase
- LYN (LYN proto-oncogene, Src family tyrosine kinase): pKd 5.24; kinase
- MAP3K19 (mitogen-activated protein kinase kinase kinase 19): pKd 5.7; kinase
- MAP3K7 (mitogen-activated protein kinase kinase kinase 7): pKd 5.07; kinase
- MAP4K4 (mitogen-activated protein kinase kinase kinase kinase 4): pKd 5.6; kinase
- MAP4K5 (mitogen-activated protein kinase kinase kinase kinase 5): pKd 6.36; kinase
- MAPK15 (mitogen-activated protein kinase 15): pKd 6.57; kinase
- MKNK2 (MAPK interacting serine/threonine kinase 2): pKd 5.58; kinase
- MUSK (muscle associated receptor tyrosine kinase): pKd 6; kinase
- MYLK (myosin light chain kinase): pKd 6.39; kinase
- MYLK3 (myosin light chain kinase 3): pKd 6.39; kinase
- NTRK1 (neurotrophic receptor tyrosine kinase 1): pKd 5.64; kinase
- NTRK2 (neurotrophic receptor tyrosine kinase 2): pKd 6.21; kinase
- NTRK3 (neurotrophic receptor tyrosine kinase 3): pKd 6.26; kinase
- PDGFRA (platelet derived growth factor receptor alpha): pKd 8.8; kinase
- PDGFRB (platelet derived growth factor receptor beta): pKd 8.8; kinase
- RET (ret proto-oncogene): pKd 8.8; kinase
- RIPK1 (receptor interacting serine/threonine kinase 1): pKd 6.05; kinase
- RIPK2 (receptor interacting serine/threonine kinase 2): pKd 5.57; kinase
- SLK (STE20 like kinase): pKd 5.34; kinase
- STK10 (serine/threonine kinase 10): pKd 5.68; kinase
- TIE1 (tyrosine kinase with immunoglobulin like and EGF like domains 1): pKd 5.5; kinase
- TNIK (TRAF2 and NCK interacting kinase): pKd 5.55; kinase
